Organism: Homo sapiens
Source: Gene Ontology annotations
Aspect: biological process
Evidence codes: IBA biological aspect of ancestor; IEA electronic annotation; IMP mutant phenotype; ISS sequence or structural similarity; TAS traceable author statement

Genes annotated directly (8):
- BANK1 (B cell scaffold protein with ankyrin repeats 1): involved in, IBA
- BTK (Bruton tyrosine kinase): involved in, IEA
- FCGR2B (Fc gamma receptor IIb): involved in, TAS PMID:26683154
- FOXJ1 (forkhead box J1): involved in, ISS; IEA
- LAPTM5 (lysosomal protein transmembrane 5): involved in, IEA; ISS PMID:8661146
- MIR185 (microRNA 185): acts upstream of, IMP PMID:24803541
- SAMSN1 (SAM domain, SH3 domain and nuclear localization signals 1): involved in, ISS; IBA; IEA
- TNFAIP3 (TNF alpha induced protein 3): involved in, ISS; IEA

Further genes annotated to more specific terms (16):
ATM, CD300A, CDKN2A, CR1, CTLA4, ID2, IL10, INHA, INHBA, MNDA, PARP3, RC3H1, SFRP1, TNFRSF13B, TNFRSF21, TYROBP

GO term: negative regulation of B cell activation
Any process that stops, prevents, or reduces the frequency, rate or extent of B cell activation.
Identifier: GO:0050869
Synonyms: down regulation of B cell activation; down-regulation of B cell activation; downregulation of B cell activation; negative regulation of B lymphocyte activation; negative regulation of B-cell activation; negative regulation of B-lymphocyte activation
Parent terms: is a regulation of B cell activation; is a negative regulation of lymphocyte activation
Regulates: negatively regulates B cell activation
Child terms with annotated genes: negative regulation of B cell proliferation (12); negative regulation of B cell differentiation (5); negative regulation of isotype switching (1)
